# Microdontia of primary teeth

Organism: Homo sapiens
Source: Human Phenotype Ontology gene annotations

Decreased size of the primary teeth.

Genes with this phenotype in their diseases (10):
- ERCC1 (ERCC excision repair 1, endonuclease non-catalytic subunit): Cockayne syndrome type 2 (ORPHA:90322, occasional)
- ERCC4 (ERCC excision repair 4, endonuclease catalytic subunit): Cockayne syndrome type 1 (ORPHA:90321, occasional)
- ERCC6 (ERCC excision repair 6, chromatin remodeling factor): Cockayne syndrome type 1 (ORPHA:90321, occasional); Cockayne syndrome type 2 (ORPHA:90322, occasional)
- ERCC8 (ERCC excision repair 8, CSA ubiquitin ligase complex subunit): Cockayne syndrome type 1 (ORPHA:90321, occasional); Cockayne syndrome type 2 (ORPHA:90322, occasional)
- GJA1 (gap junction protein alpha 1): oculodentodigital dysplasia, autosomal recessive (OMIM:257850, 1/1)
- MSX1 (msh homeobox 1): tooth and nail syndrome (OMIM:189500)
- PCGF2 (polycomb group ring finger 2): turnpenny-fry syndrome (OMIM:618371, 1/2)
- SNRPN (small nuclear ribonucleoprotein polypeptide N): Prader-Willi syndrome due to translocation (ORPHA:177907, occasional)
- TMCO1 (transmembrane and coiled-coil domains 1): craniofacial dysmorphism, skeletal anomalies, and impaired intellectual development 1 (OMIM:213980, 11/11)
- UBR1 (ubiquitin protein ligase E3 component n-recognin 1): Johanson-Blizzard syndrome (OMIM:243800)

Identifier: HP:0006347
Synonyms: Decreased width of baby teeth; Decreased width of deciduous teeth; Decreased width of milk teeth; Decreased width of primary tooth; Microdontia of deciduous teeth; Small deciduous teeth
Parent terms: is a Microdontia; is a Abnormal primary tooth morphology
